photoreactive repair
Homo sapiens, Gene Ontology annotations

The repair of UV-induced T-T, C-T and C-C dimers by directly reversing the damage to restore the original pyrimidines.

Identifier: GO:0000719
Parent terms: is a pyrimidine dimer repair
Aspect: biological process
Evidence codes: IDA direct assay

Shown not to apply (1):
- CRY2 (cryptochrome circadian regulator 2): involved in, IDA PMID:12627958
